Organism: Homo sapiens
Source: miEAA, miRPathDB GO Biological process mature

microRNAs (1):
- hsa-miR-30c-5p

microRNA set: low-density lipoprotein particle receptor biosynthetic process
